Organism: Homo sapiens
Source: Enrichr library Rummagene kinases
Set type: gene sets mined from supplementary tables of open-access papers
Resource: https://rummagene.com/

Genes (257):
ACVR1, ACVR1B, ACVR1C, ACVR2A, ACVR2B, ACVRL1, ADAM10, ADAM17, AKT1, AKT1S1, AKT2, APAF1, APH1A, APH1B, ARL11, ARRDC1, ATM, ATR, AURKA, BAD, BCL2, BCL2L1, BMP10, BMP15, BMP2,
BMP3, BMP4, BMP5, BMP6, BMP7, BMPR1A, BMPR1B, BMPR2, BRAF, BRCA1, BRCA2, CASP3, CASP6, CASP7, CASP8, CASP9, CCNA1, CCNB1, CCND2, CCNE1, CDC25A, CDH1, CDK1, CDK2, CDK4,
CDK6, CDKN1A, CDKN1B, CDKN2A, CHEK1, CHEK2, CHUK, CIRSR, CSF1, CSF1R, CTBP1, CTBP2, CUL1, CXCR1, CXCR2, DAB2, DLEC1, DLL1, DLL3, DLL4, DPH1, DTX1, DTX2, DTX3, DTX3L,
DTX4, E2F1, E2F2, E2F3, E2F4, E2F5, E2F6, E2F7, E2F8, EGFR, EIF4E, EP300, ERBB2, ERBB3, ERBB4, FANCF, FAS, FBXW7, FGF1, FGFR1, FOLR1, FOLR2, FOLR3, FOXO1, FOXO3,
GDF1, GDF11, GDF2, GSK3B, HDAC1, HDAC2, HEY1, HEY2, HEYL, HIF1A, IGF1, IGF1R, INHA, INHBA, INHBB, INHBC, INHBE, ITCH, ITGAV, ITGB3, IZUMO1R, JAG1, JAG2, JAK1, JAK2,
KDM5A, KDR, KIT, KRAS, LFNG, MAML1, MAML2, MAML3, MAP2K1, MAP2K2, MAP2K3, MAP2K4, MAP2K5, MAP3K1, MAP3K2, MAP3K3, MAP3K4, MAP3K5, MAPK1, MAPK12, MAPK14, MAPK3, MAPK4, MAPK6, MAPK7,
MAPK8, MAPK9, MDC1, MDM2, MFNG, MLH1, MLST8, MMP1, MMP10, MMP11, MMP12, MMP13, MMP14, MMP15, MMP16, MMP17, MMP19, MMP2, MMP21, MMP24, MMP25, MMP27, MMP28, MMP3, MMP7,
MMP9, MSH2, MTOR, NCOR2, NCSTN, NFKB1, NFKB2, NODAL, NOTCH1, NOTCH2, NOTCH3, NOTCH4, NUMB, NUMBL, OPCML, PARP1, PDGFA, PDGFB, PDGFRA, PDGFRB, PEG3, PIK3CA, PIK3R1, PIK3R2, PLAGL1,
PSEN1, PSEN2, PSENEN, PTEN, PTK2, RAB25, RAD51, RAF1, RASSF1, RB1, RBL1, RBL2, RBPJ, RBPJL, RHEB, RICTOR, RPS6, RPS6KA1, RPS6KA2, RPS6KB1, RPS6KB2, RPTOR, SLC19A1, SMAD1, SMAD2,
SMAD3, SMAD4, SMAD5, SMAD6, SMAD7, SMAD9, SNW1, SPARC, SPEN, SPTBN1, SRC, STAT1, STAT2, STAT3, STAT5A, STAT5B, TERT, TGFB1, TGFB2, TGFB3, TGFBR1, TGFBR2, TGFBR3, TGFBRAP1, TP53,
TP53BP1, TSC1, TSC2, VEGFA, VEGFB, WWOX, ZFYVE9

Gene list: PMC9386015-41598 2022 17791 MOESM5 ESM.xlsx-RET Co-Occurred mutations-Gene A RET
Study: PMC9386015
